Transcription factor: ZNF544 (zinc finger protein 544)
Species: Homo sapiens
Database: TransmiR v3, ChIP-seq

Level 1: binding at a predicted promoter (40):
hsa-mir-10396a, hsa-mir-1208, hsa-mir-12136, hsa-mir-1227, hsa-mir-1234, hsa-mir-1301, hsa-mir-1302-10, hsa-mir-1302-3, hsa-mir-153-1, hsa-mir-1538, hsa-mir-2467, hsa-mir-2682, hsa-mir-335, hsa-mir-340, hsa-mir-3648-2, hsa-mir-422a, hsa-mir-4437, hsa-mir-4440, hsa-mir-4441, hsa-mir-4503, hsa-mir-4638, hsa-mir-4716, hsa-mir-4793, hsa-mir-486-1, hsa-mir-5093,
hsa-mir-564, hsa-mir-5704, hsa-mir-626, hsa-mir-6724-3, hsa-mir-6728, hsa-mir-6752, hsa-mir-6789, hsa-mir-6806, hsa-mir-6835, hsa-mir-6859-2, hsa-mir-7-3, hsa-mir-7161, hsa-mir-8089, hsa-mir-885, hsa-mir-9-3

Level 2: binding at a promoter supported by high-throughput data (35):
- hsa-mir-7111
- hsa-mir-5091
- hsa-mir-6516
- hsa-mir-3130-2
- hsa-mir-2909
- hsa-mir-3662
- hsa-mir-586
- hsa-mir-6512
- hsa-mir-1914
- hsa-mir-6866
- hsa-mir-1253
- hsa-mir-6070
- hsa-mir-3115
- hsa-mir-647
- hsa-mir-1288
- hsa-mir-6878
- hsa-mir-939
- hsa-mir-4448
- hsa-mir-6849
- hsa-mir-6859-3
- hsa-mir-6780a
- hsa-mir-933
- hsa-mir-762
- hsa-mir-591
- hsa-mir-5094
- hsa-mir-4774
- hsa-mir-4485
- hsa-mir-6514
- hsa-mir-4727
- hsa-mir-3651
- hsa-mir-548ar
- hsa-mir-3680-1
- hsa-mir-4782
- hsa-mir-5001
- hsa-mir-5009
